# Conjugation of benzoate with glycine

Organism: Rattus norvegicus
Source: Reactome, Enrichment Map gene sets
Note: members projected from human orthologs

Genes (3):
- Acsm2 (acyl-CoA synthetase medium-chain family member 2)
- Glyat (glycine-N-acyltransferase)
- Glyatl3 (glycine-N-acyltransferase-like 3)

Identifier: R-RNO-177135.1
